# long-term synaptic depression (GO:0060292)

Organism: Mus musculus
Source: miEAA, GO Annotations indirect mature

microRNAs (81):
mmu-miR-758-3p, mmu-miR-3473a, mmu-miR-335-3p, mmu-miR-425-5p, mmu-miR-19b-3p, mmu-miR-741-3p, mmu-miR-344d-3p, mmu-miR-149-5p, mmu-miR-18a-5p, mmu-miR-322-5p, mmu-miR-19a-3p, mmu-miR-20a-5p, mmu-miR-696, mmu-miR-344e-3p, mmu-miR-1a-3p, mmu-miR-466i-5p, mmu-miR-144-3p, mmu-miR-181a-5p, mmu-miR-466f-5p, mmu-miR-125b-1-3p, mmu-miR-15a-5p, mmu-miR-568, mmu-miR-9-5p, mmu-miR-16-5p, mmu-miR-497a-5p,
mmu-miR-687, mmu-miR-1907, mmu-miR-301a-3p, mmu-miR-466k, mmu-miR-324-3p, mmu-miR-297c-5p, mmu-miR-743a-3p, mmu-miR-205-5p, mmu-miR-544-5p, mmu-miR-410-3p, mmu-miR-499-5p, mmu-miR-133a-3p, mmu-miR-466n-5p, mmu-miR-340-5p, mmu-miR-466q, mmu-miR-466m-5p, mmu-miR-365-3p, mmu-miR-7b-5p, mmu-miR-669m-5p, mmu-miR-23a-5p, mmu-miR-217-5p, mmu-miR-194-5p, mmu-miR-301b-3p, mmu-miR-743b-3p, mmu-miR-466j,
mmu-miR-1906, mmu-miR-543-3p, mmu-miR-466h-5p, mmu-miR-214-3p, mmu-miR-21a-5p, mmu-miR-129-5p, mmu-miR-374b-5p, mmu-miR-26b-5p, mmu-let-7b-5p, mmu-miR-592-5p, mmu-miR-297a-5p, mmu-miR-369-3p, mmu-miR-150-5p, mmu-miR-15b-5p, mmu-miR-136-5p, mmu-miR-148a-3p, mmu-miR-466l-5p, mmu-miR-195a-5p, mmu-miR-24-3p, mmu-miR-152-3p, mmu-miR-466d-5p, mmu-miR-124-3p, mmu-miR-451a, mmu-miR-486a-5p, mmu-miR-17-5p,
mmu-miR-26a-5p, mmu-miR-216a-5p, mmu-miR-494-3p, mmu-miR-362-5p, mmu-miR-297b-5p, mmu-miR-5101
